PD138324
Homo sapiens, Probes & Drugs

Targets (4):
- CTSB (cathepsin B): biochemical pActivity 5.47
- CTSF (cathepsin F): biochemical pActivity 5.5
- CTSK (cathepsin K): biochemical pActivity 5.96
- CTSS (cathepsin S): biochemical pActivity 7.03
